Organism: Mus musculus
Source: MSigDB 2026.2.Mm, GO biological process

Members (6):
- Cxcr1 (C-X-C motif chemokine receptor 1)
- Cxcr2 (C-X-C motif chemokine receptor 2)
- Egr1 (early growth response 1)
- Gnai1 (G protein subunit alpha i1)
- Pik3ca (phosphatidylinositol-4,5-bisphosphate 3-kinase catalytic subunit alpha)
- Raf1 (Raf1 proto-oncogene, serine/threonine kinase)

Gene set: GOBP_RESPONSE_TO_INTERLEUKIN_8
response to interleukin-8
Exact source: GO:0098758
